Ketotic hypoglycemia
Homo sapiens, Enrichr library DisGeNET

Set type: genes associated with a disease
Resource: https://www.disgenet.org

Genes (42):
- ABCC8 (ATP binding cassette subfamily C member 8)
- ACAT1 (acetyl-CoA acetyltransferase 1)
- AGL (amylo-alpha-1,6-glucosidase and 4-alpha-glucanotransferase)
- ALDOA (aldolase, fructose-bisphosphate A)
- ALDOB (aldolase, fructose-bisphosphate B)
- BAAT (bile acid-CoA:amino acid N-acyltransferase)
- BTD (biotinidase)
- ENO3 (enolase 3)
- EPM2A (EPM2A glucan phosphatase, laforin)
- FBP1 (fructose-bisphosphatase 1)
- FBP2 (fructose-bisphosphatase 2)
- GAA (alpha glucosidase)
- GBE1 (1,4-alpha-glucan branching enzyme 1)
- GYG1 (glycogenin 1)
- GYG2 (glycogenin 2)
- GYS1 (glycogen synthase 1)
- GYS2 (glycogen synthase 2)
- HADH (hydroxyacyl-CoA dehydrogenase)
- HLCS (holocarboxylase synthetase)
- IVD (isovaleryl-CoA dehydrogenase)
- LAMP2 (lysosome associated membrane protein 2)
- LDHA (lactate dehydrogenase A)
- MCEE (methylmalonyl-CoA epimerase)
- NHLRC1 (NHL repeat containing E3 ubiquitin protein ligase 1)
- OXCT1 (3-oxoacid CoA-transferase 1)
- PCCA (propionyl-CoA carboxylase subunit alpha)
- PCCB (propionyl-CoA carboxylase subunit beta)
- PFKL (phosphofructokinase, liver type)
- PFKM (phosphofructokinase, muscle)
- PGAM2 (phosphoglycerate mutase 2)
- PGK1 (phosphoglycerate kinase 1)
- PGM1 (phosphoglucomutase 1)
- PHKA2 (phosphorylase kinase regulatory subunit alpha 2)
- PHKB (phosphorylase kinase regulatory subunit beta)
- PHKG2 (phosphorylase kinase catalytic subunit gamma 2)
- PRKAG2 (protein kinase AMP-activated non-catalytic subunit gamma 2)
- PYGL (glycogen phosphorylase L)
- PYGM (glycogen phosphorylase, muscle associated)
- SLC16A1 (solute carrier family 16 member 1)
- SLC27A5 (solute carrier family 27 member 5)
- SLC2A2 (solute carrier family 2 member 2)
- SLC37A4 (solute carrier family 37 member 4)
